# isoprenoid metabolic process

Organism: Macaca mulatta
Source: Gene Ontology annotations
Aspect: biological process
Evidence codes: IEA electronic annotation

The chemical reactions and pathways involving isoprenoid compounds, isoprene (2-methylbuta-1,3-diene) or compounds containing or derived from linked isoprene (3-methyl-2-butenylene) residues.

Genes annotated directly: involved in, IEA (7):
- BCO2 (beta-carotene oxygenase 2)
- GGPS1 (geranylgeranyl diphosphate synthase 1)
- PDSS1 (decaprenyl diphosphate synthase subunit 1)
- PLPP6 (phospholipid phosphatase 6)
- BCO1 (beta-carotene oxygenase 1)
- PDSS2 (decaprenyl diphosphate synthase subunit 2)
- PHYH (phytanoyl-CoA 2-hydroxylase)

Further genes annotated to more specific terms (93):
A0A1D5QBT1 ABCA4 ADH1A2 ADH1B ADH4 ADH6 AKR1B1 AKR1C1 ALDH1A1 ALDH1A2 ALDH1A3 ALDH3A2 AWAT2 CEL CES2 CLPS COQ2 CRPPA CYP1A1 CYP1A2 CYP1B1 CYP1D1 CYP26A1 CYP26B1 CYP26C1
CYP2C18 CYP2C19 CYP2C76 CYP2C8 CYP2C9 CYP2C93 CYP2S1 CYP2W1 CYP3A4 CYP3A43 DGAT1 DGAT2 DHDDS DHRS3 DHRS4 DHRS4L1 DHRS7 DHRS9 DPM1 DPM2 FDFT1 FDPS HMGCR HMGCS1 HMGCS2
HSD17B6 IDI1 LDLR LIPE LOC100424103 LOC106996453 LOC699486 LOC711440 LOC713150 LOC713738 LOC722798 LPL LRAT LRP1 LRP2 LSS MVD MVK PECR PLB1 PMVK PNLIP PNPLA2 PNPLA4 RARRES2
RBP1 RBP2 RBP4 RDH10 RDH11 RDH12 RDH13 RDH14 RDH16 RDH5 RDH8 RETSAT RGR RPE65 SDR16C5 SDR9C7 SRD5A3 TTR

Identifier: GO:0006720
Synonyms: isoprenoid metabolism
Parent terms: is a lipid metabolic process
Child terms with annotated genes: terpenoid metabolic process (92); isoprenoid biosynthetic process (25); isoprenoid catabolic process (11); polyprenol metabolic process (5); terpene metabolic process (2)
